Oryctolagus cuniculus: curated Gene Ontology annotations (part 12 of 15)
Source: UniProt-GOA
Evidence codes: EXP inferred from experiment; IC inferred by curator; IDA direct assay; IMP mutant phenotype; IPI physical interaction; ISS sequence or structural similarity; NAS non-traceable author statement; ND no data; TAS traceable author statement

nucleosome assembly (biological process, GO:0006334)
- HMGB1: involved in, ISS
- LOC100358571: involved in, ISS

nucleotide-binding oligomerization domain containing 2 signaling pathway (biological process, GO:0070431)
- NOD2: involved in, ISS

nucleotide-excision repair (biological process, GO:0006289)
- TP53: involved in, ISS

obsolete mitochondrion-endoplasmic reticulum membrane tethering (biological process, GO:1990456)
- ATP2A2: involved in, ISS

obsolete vesicle docking (biological process, GO:0048278)
- CAV2: involved in, ISS PMID:12743374

obsolete vesicle docking involved in exocytosis (biological process, GO:0006904)
- KCNB1: involved in, ISS

olfactory bulb development (biological process, GO:0021772)
- FUT1: involved in, ISS

oligodendrocyte apoptotic process (biological process, GO:0097252)
- TP53: involved in, ISS

oligodendrocyte development (biological process, GO:0014003)
- EIF2B4: involved in, ISS
- EIF2B5: involved in, ISS
- EIF2B2: involved in, ISS

one-carbon metabolic process (biological process, GO:0006730)
- SHMT2: involved in, ISS

oocyte development (biological process, GO:0048599)
- ZP3: involved in, ISS

opsonization (biological process, GO:0008228)
- C3: involved in, ISS
- LBP: involved in, IDA PMID:2477488

organelle localization by membrane tethering (biological process, GO:0140056)
- ATP2A2: involved in, ISS

ossification (biological process, GO:0001503)
- ALOX15: involved in, ISS

ossification involved in bone maturation (biological process, GO:0043931)
- RYR1: involved in, ISS

osteoblast differentiation (biological process, GO:0001649)
- LOC100348776: involved in, ISS
- MYOC: involved in, ISS
- BMP4: involved in, ISS
- BMP2: involved in, ISS

osteoclast differentiation (biological process, GO:0030316)
- SLC4A2: involved in, ISS

outflow tract morphogenesis (biological process, GO:0003151)
- RYR1: involved in, ISS

ovarian cumulus expansion (biological process, GO:0001550)
- TNFAIP6: involved in, ISS

ovarian follicle development (biological process, GO:0001541)
- SOD1: involved in, ISS
- EIF2B4: involved in, ISS
- EIF2B5: involved in, ISS
- FOXL2: involved in, ISS
- EIF2B2: involved in, ISS

oviduct development (biological process, GO:0060066)
- Q6PVU4: involved in, ISS

oviduct epithelium development (biological process, GO:0035846)
- Q6PVU4: involved in, ISS

ovulation cycle (biological process, GO:0042698)
- TYRO3: involved in, ISS

oxidative stress-induced premature senescence (biological process, GO:0090403)
- PLA2R1: involved in, ISS

pH reduction (biological process, GO:0045851)
- ATP4B: acts upstream of or within, IDA PMID:7762614
- SLC4A3: involved in, ISS

pantothenate transmembrane transport (biological process, GO:0015887)
- SLC5A6: involved in, ISS

paracrine signaling (biological process, GO:0038001)
- CD34: involved in, ISS

paramesonephric duct development (biological process, GO:0061205)
- Q6PVU4: involved in, ISS

pattern specification process (biological process, GO:0007389)
- Q6PVU4: involved in, ISS

pentose transmembrane transport (biological process, GO:0015750)
- SLC5A1: involved in, IDA (has input L-xylose; has input D-xylose) PMID:7537337

pentose-phosphate shunt, oxidative branch (biological process, GO:0009051)
- H6PD: involved in, ISS

peptide metabolic process (biological process, GO:0006518)
- MME: involved in, ISS

peptidoglycan transport (biological process, GO:0015835)
- SLC15A2: involved in, ISS

peptidyl-cysteine S-nitrosylation (biological process, GO:0018119)
- NOS2: involved in, ISS

peptidyl-cysteine S-trans-nitrosylation (biological process, GO:0035606)
- GAPDH: involved in, ISS

peptidyl-methionine modification (biological process, GO:0018206)
- APOA1: involved in, ISS

peptidyl-serine dephosphorylation (biological process, GO:0070262)
- PPP5C: involved in, ISS

peptidyl-serine phosphorylation (biological process, GO:0018105)
- EIF2AK1: involved in, IDA PMID:3745199
- RPS6KB1: involved in, ISS

peripheral nervous system axon regeneration (biological process, GO:0014012)
- APOD: involved in, ISS

peripheral nervous system myelin maintenance (biological process, GO:0032287)
- SOD1: involved in, ISS

peroxisome proliferator activated receptor signaling pathway (biological process, GO:0035357)
- PPARG: involved in, ISS

phagocytosis (biological process, GO:0006909)
- ANXA1: involved in, ISS

phagocytosis, engulfment (biological process, GO:0006911)
- AIF1: involved in, ISS

phagosome acidification (biological process, GO:0090383)
- RAB7A: involved in, ISS

phagosome-lysosome fusion (biological process, GO:0090385)
- RAB7A: involved in, ISS

phenylalanine transport (biological process, GO:0015823)
- SLC3A2: involved in, IDA PMID:12614332; involved in, IMP PMID:16125134
- SLC7A5: involved in, IDA PMID:12614332; involved in, IDA PMID:12824232; involved in, IMP PMID:16125134

phosphate ion homeostasis (biological process, GO:0055062)
- SLC34A1: involved in, ISS

phosphate ion transport (biological process, GO:0006817)
- SLC34A1: involved in, ISS

phosphatidylcholine catabolic process (biological process, GO:0034638)
- PLA2G4A: involved in, ISS
- PLB1: involved in, IDA PMID:8509424

phosphatidylcholine metabolic process (biological process, GO:0046470)
- LCAT: involved in, ISS
- PLA2G2A: involved in, ISS

phosphatidylethanolamine biosynthetic process (biological process, GO:0006646)
- ALOX15: involved in, ISS

phosphatidylethanolamine metabolic process (biological process, GO:0046337)
- PLA2G2A: involved in, ISS

phosphatidylglycerol catabolic process (biological process, GO:0034478)
- PLA2G4A: involved in, ISS

phosphatidylglycerol metabolic process (biological process, GO:0046471)
- PLA2G1B: involved in, ISS

phosphatidylinositol biosynthetic process (biological process, GO:0006661)
- PLCG2: involved in, ISS
- CDS1: involved in, ISS

phosphatidylserine exposure on apoptotic cell surface (biological process, GO:0070782)
- TRPC5: involved in, ISS

phospholipase C-activating G protein-coupled receptor signaling pathway (biological process, GO:0007200)
- VEGFA: involved in, ISS

phospholipase C-activating tachykinin receptor signaling pathway (biological process, GO:0007209)
- TACR3: involved in, ISS
- TACR2: involved in, ISS

phospholipid homeostasis (biological process, GO:0055091)
- ABCB11: involved in, ISS

photoreceptor cell maintenance (biological process, GO:0045494)
- SLC2A1: involved in, ISS

photoreceptor cell outer segment organization (biological process, GO:0035845)
- AHI1: involved in, ISS

phototransduction, visible light (biological process, GO:0007603)
- RHO: involved in, ISS

pigment granule maturation (biological process, GO:0048757)
- CD63: involved in, ISS

pilomotor reflex (biological process, GO:0097195)
- HPN: involved in, ISS

pituitary gland development (biological process, GO:0021983)
- HESX1: involved in, ISS

plasma membrane repair (biological process, GO:0001778)
- TRIM72: involved in, ISS

plasminogen activation (biological process, GO:0031639)
- LOC100348124: involved in, IDA PMID:11130727

platelet activation (biological process, GO:0030168)
- PPIA: involved in, ISS
- HRG: involved in, ISS
- TYRO3: involved in, ISS

platelet aggregation (biological process, GO:0070527)
- PPIA: involved in, ISS
- TYRO3: involved in, ISS

platelet degranulation (biological process, GO:0002576)
- TPH1: involved in, ISS

platelet maturation (biological process, GO:0036345)
- SLFN14: involved in, ISS

platelet-derived growth factor receptor signaling pathway (biological process, GO:0048008)
- PDGFA: involved in, ISS

podocyte cell migration (biological process, GO:0090521)
- ROCK1: involved in, ISS

podocyte development (biological process, GO:0072015)
- MAGI2: involved in, ISS
- PODXL: involved in, ISS
- IQGAP1: involved in, ISS

podocyte differentiation (biological process, GO:0072112)
- PTPRO: involved in, ISS
- Q28613: involved in, ISS

positive chemotaxis (biological process, GO:0050918)
- BMP4: involved in, ISS
- MET (Hepatocyte growth factor receptor): involved in, ISS

positive regulation of ATP-dependent activity (biological process, GO:0032781)
- TNNT2: involved in, ISS

positive regulation of ATPase-coupled calcium transmembrane transporter activity (biological process, GO:1901896)
- ATP2A1: involved in, ISS

positive regulation of B cell apoptotic process (biological process, GO:0002904)
- FNIP1: involved in, ISS
- IL10: involved in, ISS

positive regulation of B cell differentiation (biological process, GO:0045579)
- MMP14: involved in, ISS

positive regulation of BMP signaling pathway (biological process, GO:0030513)
- SULF1: involved in, ISS
- BMP4: involved in, ISS

positive regulation of D-glucose import across plasma membrane (biological process, GO:0046326)
- Q2TIL1: involved in, ISS
- Q2LDA4: involved in, ISS
- IGF1: involved in, ISS

positive regulation of DNA binding (biological process, GO:0043388)
- TXN (Thioredoxin): involved in, ISS

positive regulation of DNA damage response, signal transduction by p53 class mediator (biological process, GO:0043517)
- PLA2R1: involved in, ISS

positive regulation of DNA-templated transcription (biological process, GO:0045893)
- PPARGC1A: involved in, ISS
- MT3: involved in, ISS
- ZP3: involved in, ISS
- c-ets1: involved in, ISS
- STAT1: involved in, ISS
- PPARG: involved in, ISS
- Q7YSE5: involved in, ISS
- CAPN3: involved in, ISS
- FOXL2: involved in, ISS
- BMP4: involved in, ISS
- TGFBR1: involved in, ISS
- Q6PVU4: involved in, ISS
- TGFB3: involved in, ISS
- AHR: involved in, ISS
- Wnt-11: involved in, ISS
- E2J6N2: involved in, ISS

positive regulation of ERK1 and ERK2 cascade (biological process, GO:0070374)
- MT3: involved in, ISS
- PRKCZ: involved in, ISS
- LOC100348776: involved in, ISS
- C5AR1: involved in, ISS
- FGF2: involved in, ISS
- F2RL1: involved in, ISS
- CHI3L1: involved in, ISS
- PRKCA: involved in, ISS
- PDGFA: involved in, ISS
- ALOX15: involved in, ISS

positive regulation of G1/S transition of mitotic cell cycle (biological process, GO:1900087)
- AIF1: involved in, ISS

positive regulation of MAPK cascade (biological process, GO:0043410)
- SOD1: acts upstream of or within, ISS
- PPIA: involved in, ISS
- ADRA1A: involved in, ISS
- IGF1: involved in, ISS
- VEGFA: involved in, ISS
- PDGFA: involved in, ISS

positive regulation of NLRP3 inflammasome complex assembly (biological process, GO:1900227)
- PPP2CA: involved in, ISS

positive regulation of Rac protein signal transduction (biological process, GO:0035022)
- DAG1: involved in, IDA PMID:16475793

positive regulation of Rho protein signal transduction (biological process, GO:0035025)
- F2RL1: involved in, ISS

positive regulation of SMAD protein signal transduction (biological process, GO:0060391)
- Q6T7C3: involved in, ISS
- TGFB2: involved in, ISS
- BMP2: involved in, ISS

positive regulation of T cell migration (biological process, GO:2000406)
- AIF1: involved in, ISS

positive regulation of T cell proliferation (biological process, GO:0042102)
- AIF1: involved in, ISS
- ZP3: involved in, ISS
- CD28: involved in, ISS
- ANXA1: involved in, ISS

positive regulation of T cell receptor signaling pathway (biological process, GO:0050862)
- CD80: involved in, ISS
- CD86: involved in, ISS
- CD28: involved in, ISS

positive regulation of T-helper 1 cell cytokine production (biological process, GO:2000556)
- IL1B: involved in, ISS

positive regulation of T-helper 1 cell differentiation (biological process, GO:0045627)
- ANXA1: involved in, ISS

positive regulation of T-helper 2 cell cytokine production (biological process, GO:2000553)
- PRKCZ: involved in, ISS

positive regulation of T-helper 2 cell differentiation (biological process, GO:0045630)
- PRKCZ: involved in, ISS

positive regulation of TOR signaling (biological process, GO:0032008)
- FLCN: involved in, ISS
- F3: involved in, ISS

positive regulation of TORC1 signaling (biological process, GO:1904263)
- OGT: involved in, ISS

positive regulation of Wnt signaling pathway (biological process, GO:0030177)
- SULF1: involved in, ISS
- CSNK2A1: involved in, ISS

positive regulation of acrosomal vesicle exocytosis (biological process, GO:2000368)
- ZP3: involved in, ISS

positive regulation of acrosome reaction (biological process, GO:2000344)
- ZP3: involved in, ISS

positive regulation of actin filament polymerization (biological process, GO:0030838)
- PRKCE: involved in, ISS
- ALOX15: involved in, ISS

positive regulation of adenosine receptor signaling pathway (biological process, GO:0060168)
- ACP3: involved in, ISS

positive regulation of adenylate cyclase activity (biological process, GO:0045762)
- CACNA1C: involved in, ISS

positive regulation of adipose tissue development (biological process, GO:1904179)
- SORL1: involved in, ISS

positive regulation of aggrephagy (biological process, GO:1905337)
- CSNK2A1: involved in, ISS

positive regulation of amyloid-beta formation (biological process, GO:1902004)
- CASP3: involved in, ISS

positive regulation of angiogenesis (biological process, GO:0045766)
- CD34: involved in, ISS
- PRKCB: involved in, ISS
- HYAL1: involved in, ISS
- RAMP2: involved in, ISS
- FGF2: involved in, ISS
- F3: involved in, ISS
- CHI3L1: involved in, ISS
- VEGFA: involved in, ISS
- PRKCA: involved in, ISS

positive regulation of anterior head development (biological process, GO:2000744)
- Q6PVU4: involved in, ISS

positive regulation of antral ovarian follicle growth (biological process, GO:2000388)
- ZP3: involved in, ISS

positive regulation of apoptotic process (biological process, GO:0043065)
- FLCN: involved in, ISS
- HRG: involved in, ISS
- STAT1: acts upstream of or within positive effect, ISS
- PAK2: involved in, IMP PMID:15471851
- FOXL2: involved in, ISS
- CLU: involved in, ISS
- BAX: involved in, ISS
- TP53: involved in, ISS
- STK17A: involved in, ISS
- BMP2: involved in, ISS
- E2J6N2: involved in, ISS

positive regulation of arachidonate secretion (biological process, GO:0090238)
- PLA2R1: involved in, ISS

positive regulation of autophagy (biological process, GO:0010508)
- IFNG: involved in, ISS

positive regulation of axon extension involved in axon guidance (biological process, GO:0048842)
- G1TF43: involved in, ISS (occurs in trigeminal nerve; occurs in dorsal root ganglion; occurs in radial nerve; occurs in vagus nerve)

positive regulation of bile acid secretion (biological process, GO:0120189)
- ABCB11: involved in, ISS

positive regulation of blood vessel endothelial cell migration (biological process, GO:0043536)
- FGF2: involved in, ISS
- VEGFA: involved in, ISS

positive regulation of blood vessel remodeling (biological process, GO:2000504)
- HRG: involved in, ISS

positive regulation of bone mineralization (biological process, GO:0030501)
- ATP2B1: involved in, ISS
- BMP2: involved in, ISS

positive regulation of bone mineralization involved in bone maturation (biological process, GO:1900159)
- BMP2: involved in, ISS

positive regulation of branching involved in lung morphogenesis (biological process, GO:0061047)
- BMP4: involved in, ISS

positive regulation of branching involved in ureteric bud morphogenesis (biological process, GO:0090190)
- Q6PVU4: involved in, ISS

positive regulation of cAMP/PKA signal transduction (biological process, GO:0141163)
- Q2TIL1: involved in, ISS
- Q2LDA4: involved in, ISS

positive regulation of calcium ion import across plasma membrane (biological process, GO:1905665)
- GRM6: involved in, ISS

positive regulation of calcium ion import into sarcoplasmic reticulum (biological process, GO:1902082)
- ATP2A1: involved in, ISS

positive regulation of calcium ion transport (biological process, GO:0051928)
- LOC100348776: involved in, ISS
- ATP2B1: involved in, ISS

positive regulation of calcium ion-dependent exocytosis (biological process, GO:0045956)
- KCNB1: involved in, ISS

positive regulation of calcium-mediated signaling (biological process, GO:0050850)
- LOC100348776: involved in, ISS

positive regulation of canonical NF-kappaB signal transduction (biological process, GO:0043123)
- Q2TIL1: involved in, ISS
- Q2LDA4: involved in, ISS
- PPM1A: involved in, ISS
- PRKCB: involved in, ISS
- NOD2: involved in, ISS
- GAPDH: involved in, ISS

positive regulation of canonical Wnt signaling pathway (biological process, GO:0090263)
- PPP1CA: involved in, NAS PMID:17318175

positive regulation of cardiac muscle cell contraction (biological process, GO:0106134)
- ATP2A1: involved in, ISS

positive regulation of cardiac muscle fiber development (biological process, GO:0055020)
- BMP4: involved in, ISS

positive regulation of cardiac muscle hypertrophy (biological process, GO:0010613)
- ADRA1A: involved in, ISS
- CAMK2D (Calcium/calmodulin-dependent protein kinase type II subunit delta): involved in, ISS
- PRKCA: involved in, ISS

positive regulation of cardioblast differentiation (biological process, GO:0051891)
- Q6T7C3: involved in, ISS
- TGFB2: involved in, ISS

positive regulation of cartilage development (biological process, GO:0061036)
- BMPR1B: involved in, ISS
- BMPR2: involved in, ISS
- BMP2: involved in, ISS

positive regulation of catecholamine secretion (biological process, GO:0033605)
- KCNB1: involved in, ISS

positive regulation of cell adhesion (biological process, GO:0045785)
- HYAL1: involved in, ISS
- VEGFA: involved in, ISS
- PRKCA: involved in, ISS
- TFE3: involved in, ISS

positive regulation of cell adhesion mediated by integrin (biological process, GO:0033630)
- Q6T7C3: involved in, ISS
- TGFB2: involved in, ISS

positive regulation of cell cycle (biological process, GO:0045787)
- Q6T7C3: involved in, ISS
- TGM1: involved in, ISS

positive regulation of cell growth (biological process, GO:0030307)
- Q6T7C3: involved in, ISS
- HYAL1: involved in, ISS
- HPN: involved in, ISS
- CSNK2A1: involved in, ISS

positive regulation of cell migration (biological process, GO:0030335)
- PODXL: involved in, ISS
- LOC100348776: involved in, ISS
- MYOC: involved in, ISS
- G1SQF0: involved in, ISS
- F2RL1: involved in, ISS
- ALDOA: involved in, IDA PMID:23495010
- PRKCA: involved in, ISS
- PDGFA: involved in, ISS

positive regulation of cell migration involved in sprouting angiogenesis (biological process, GO:0090050)
- FGF2: involved in, ISS
- VEGFA: involved in, ISS

positive regulation of cell population proliferation (biological process, GO:0008284)
- CCKBR: involved in, ISS
- Q6T7C3: involved in, ISS
- STAT1: involved in, ISS
- AR: involved in, ISS
- TIMP1: involved in, ISS
- BMP4: involved in, ISS
- CSNK2A1: involved in, ISS
- RAB25: involved in, ISS
- TGFB3: involved in, ISS
- IGF1: involved in, ISS
- TGFB2: involved in, ISS
- VEGFA: involved in, ISS
- PDGFA: involved in, ISS

positive regulation of cell proliferation by VEGF-activated platelet derived growth factor receptor signaling pathway (biological process, GO:0038091)
- VEGFA: involved in, ISS

positive regulation of cell-cell adhesion mediated by integrin (biological process, GO:0033634)
- PODXL: involved in, ISS

positive regulation of cell-matrix adhesion (biological process, GO:0001954)
- FUT1: involved in, ISS

positive regulation of cell-substrate adhesion (biological process, GO:0010811)
- PPM1F: involved in, ISS
- ALOX15: involved in, ISS

positive regulation of chemokine production (biological process, GO:0032722)
- F2RL1: involved in, ISS

positive regulation of chemotaxis (biological process, GO:0050921)
- PPM1F: involved in, ISS
- F2RL1: involved in, ISS

positive regulation of cholesterol efflux (biological process, GO:0010875)
- Q2TIL1: involved in, ISS (occurs in macrophage)
- Q2LDA4: involved in, ISS (occurs in macrophage)
- APOA1: involved in, ISS

positive regulation of collagen biosynthetic process (biological process, GO:0032967)
- BMP4: involved in, ISS
- TGFB3: involved in, ISS

positive regulation of cytokine production (biological process, GO:0001819)
- SOD1: involved in, ISS
- IL10: involved in, ISS
- PLA2R1: involved in, ISS

positive regulation of cytokinesis (biological process, GO:0032467)
- PKP4: involved in, ISS
- PRKCE: involved in, ISS

positive regulation of cytoplasmic translation (biological process, GO:2000767)
- PKM: involved in, ISS

positive regulation of cytosolic calcium ion concentration (biological process, GO:0007204)
- CCKBR: involved in, ISS
- CACNA1C: involved in, ISS PMID:8392192
- ADCY5: involved in, ISS
- CACNA1A: involved in, ISS
- F2RL1: involved in, ISS

positive regulation of defense response to virus by host (biological process, GO:0002230)
- HSP90AA1: involved in, ISS

positive regulation of dense core granule biogenesis (biological process, GO:2000707)
- PRKCA: involved in, ISS

positive regulation of dipeptide transmembrane transport (biological process, GO:2001150)
- CA2: involved in, ISS

positive regulation of dopamine receptor signaling pathway (biological process, GO:0060161)
- CAV2: involved in, ISS PMID:15569306

positive regulation of embryonic development (biological process, GO:0040019)
- Q6PVU4: involved in, ISS

positive regulation of endothelial cell apoptotic process (biological process, GO:2000353)
- F3: involved in, ISS

positive regulation of endothelial cell chemotaxis (biological process, GO:2001028)
- MET: involved in, ISS

positive regulation of endothelial cell migration (biological process, GO:0010595)
- BSG: involved in, ISS
- VEGFA: involved in, ISS
- FUT1: involved in, ISS
- PRKCA: involved in, ISS

positive regulation of endothelial cell proliferation (biological process, GO:0001938)
- F3: involved in, ISS
- ANG: involved in, ISS
- TGFBR1: involved in, ISS
- VEGFA: involved in, ISS
- PRKCA: involved in, ISS

positive regulation of endothelial cell-matrix adhesion (biological process, GO:1904906)
- FUT1: involved in, ISS

positive regulation of epidermal cell differentiation (biological process, GO:0045606)
- BMP4: involved in, ISS

positive regulation of epithelial cell migration (biological process, GO:0010634)
- PPM1F: involved in, ISS
- Q6T7C3: involved in, ISS
- G1SQF0: involved in, ISS
- TGFB2: involved in, ISS
- PRKCE: involved in, ISS

positive regulation of epithelial cell proliferation (biological process, GO:0050679)
- MYC: involved in, ISS
- C5AR1: involved in, ISS
- BMP4: involved in, ISS

positive regulation of epithelial to mesenchymal transition (biological process, GO:0010718)
- Q6T7C3: involved in, ISS
- TGFB3: involved in, ISS
- TGFB2: involved in, ISS

positive regulation of erythrocyte differentiation (biological process, GO:0045648)
- c-ets1: involved in, ISS

positive regulation of establishment of endothelial barrier (biological process, GO:1903142)
- PROC: involved in, ISS

positive regulation of excitatory postsynaptic potential (biological process, GO:2000463)
- PRKCZ: involved in, ISS

positive regulation of fast-twitch skeletal muscle fiber contraction (biological process, GO:0031448)
- ATP2A1: involved in, ISS

positive regulation of fat cell differentiation (biological process, GO:0045600)
- PPARG: involved in, ISS

positive regulation of fatty acid metabolic process (biological process, GO:0045923)
- Q2TIL1: involved in, ISS
- Q2LDA4: involved in, ISS

positive regulation of ferroptosis (biological process, GO:0160020)
- PRKCB: involved in, ISS

positive regulation of fibroblast migration (biological process, GO:0010763)
- PRKCE: involved in, ISS

positive regulation of fibroblast proliferation (biological process, GO:0048146)
- MYC: involved in, ISS
- PDGFA: involved in, ISS

positive regulation of filopodium assembly (biological process, GO:0051491)
- DPYSL3: involved in, ISS

positive regulation of focal adhesion assembly (biological process, GO:0051894)
- PPM1F: involved in, ISS
- HRG: involved in, ISS
- MYOC: involved in, ISS
- ROCK1: involved in, ISS

positive regulation of gastro-intestinal system smooth muscle contraction (biological process, GO:1904306)
- SPX: involved in, ISS (occurs in stomach) PMID:17284679

positive regulation of gastrulation (biological process, GO:2000543)
- Q6PVU4: involved in, ISS

positive regulation of gene expression (biological process, GO:0010628)
- MT3: involved in, ISS
- PPM1F: involved in, ISS
- ACTA1: involved in, ISS (has input UniProtKB:E1C3A6)
- LOC100348776: involved in, ISS
- ACTC1: involved in, ISS (has input UniProtKB:E1C3A6)
- LOC100358571: involved in, ISS
- AR: involved in, ISS
- HPN: involved in, ISS
- ACTA2: involved in, ISS (has input UniProtKB:E1C3A6)
- G1SQF0: involved in, ISS
- RAMP2: involved in, ISS
- ACTG2: involved in, ISS (has input UniProtKB:E1C3A6)
- TGFBR1: involved in, ISS
- MED1: involved in, ISS

positive regulation of gene expression via chromosomal CpG island demethylation (biological process, GO:0044029)
- APOBEC1: involved in, ISS

positive regulation of glycogen (starch) synthase activity (biological process, GO:2000467)
- Q2TIL1: involved in, ISS
- Q2LDA4: involved in, ISS

positive regulation of glycogen biosynthetic process (biological process, GO:0045725)
- IGF1: involved in, ISS

positive regulation of granulocyte colony-stimulating factor production (biological process, GO:0071657)
- CD34: involved in, ISS

positive regulation of growth (biological process, GO:0045927)
- PPM1F: involved in, ISS

positive regulation of growth hormone receptor signaling pathway (biological process, GO:0060399)
- MBD5: involved in, ISS

positive regulation of heart contraction (biological process, GO:0045823)
- Q6T7C3: involved in, ISS
- TGFB2: involved in, ISS

positive regulation of hepatocyte proliferation (biological process, GO:2000347)
- HPN: involved in, ISS

positive regulation of high voltage-gated calcium channel activity (biological process, GO:1901843)
- CACNB3: involved in, ISS

positive regulation of humoral immune response (biological process, GO:0002922)
- ZP3: involved in, ISS

positive regulation of hyaluranon cable assembly (biological process, GO:1900106)
- HYAL1: involved in, ISS

positive regulation of immune response (biological process, GO:0050778)
- Q6T7C3: involved in, ISS

positive regulation of immune response to tumor cell (biological process, GO:0002839)
- HRG: involved in, ISS

positive regulation of immunoglobulin production (biological process, GO:0002639)
- CD86: involved in, ISS

positive regulation of inflammatory response (biological process, GO:0050729)
- S100A9: involved in, ISS
- ZP3: involved in, ISS
- LOC100348776: involved in, ISS
- HYAL2: involved in, ISS

positive regulation of insulin receptor signaling pathway (biological process, GO:0046628)
- PRKCZ: involved in, ISS
- SORL1: involved in, ISS

positive regulation of integrin biosynthetic process (biological process, GO:0045726)
- Q6T7C3: acts upstream of, ISS
- TGFB2: acts upstream of, ISS

positive regulation of integrin-mediated signaling pathway (biological process, GO:2001046)
- CD63: involved in, ISS

positive regulation of interferon-beta production (biological process, GO:0032728)
- HSP90AA1: involved in, ISS

positive regulation of interleukin-1 beta production (biological process, GO:0032731)
- LOC100348776: involved in, ISS

positive regulation of interleukin-1 production (biological process, GO:0032732)
- TMED10: involved in, ISS

positive regulation of interleukin-10 production (biological process, GO:0032733)
- PRKCZ: involved in, ISS
- CD28: involved in, ISS

positive regulation of interleukin-13 production (biological process, GO:0032736)
- PRKCZ: involved in, ISS

positive regulation of interleukin-2 production (biological process, GO:0032743)
- CD28: involved in, ISS
- ANXA1: involved in, ISS

positive regulation of interleukin-4 production (biological process, GO:0032753)
- PRKCZ: involved in, ISS
- ZP3: involved in, ISS
- CD28: involved in, ISS

positive regulation of interleukin-5 production (biological process, GO:0032754)
- PRKCZ: involved in, ISS

positive regulation of interleukin-6 production (biological process, GO:0032755)
- NOS2: involved in, ISS
- HYAL2: involved in, ISS

positive regulation of interleukin-8 production (biological process, GO:0032757)
- Q2TIL1: involved in, ISS
- Q2LDA4: involved in, ISS
- NOS2: involved in, ISS
- CHI3L1: involved in, ISS
- HYAL2: involved in, ISS

positive regulation of intestinal cholesterol absorption (biological process, GO:0045797)
- CYP8B1: involved in, ISS

positive regulation of intracellular transport (biological process, GO:0032388)
- MLC1: involved in, ISS

positive regulation of intrinsic apoptotic signaling pathway (biological process, GO:2001244)
- S100A9: involved in, ISS
- CLU: involved in, ISS
- BAX: involved in, ISS
- TP53: involved in, ISS

positive regulation of keratinocyte differentiation (biological process, GO:0045618)
- MED1: involved in, ISS

positive regulation of keratinocyte proliferation (biological process, GO:0010838)
- TGM1: involved in, ISS

positive regulation of lens fiber cell differentiation (biological process, GO:1902748)
- FGF2: involved in, ISS

positive regulation of leukocyte migration (biological process, GO:0002687)
- ZP3: involved in, ISS
